# abnormal anterior-posterior axis morphology

Organism: Xenopus tropicalis
Source: Xenbase phenotype annotations

Any unspecified morphological anomaly of the anterior-posterior axis, such as, for example, abnormal shape or colour.

Genes whose perturbation gives this phenotype (2):
- ogt (O-linked N-acetylglucosamine (GlcNAc) transferase): morpholino injection PMID:14745953
- tbx6 (T-box 6): morpholino injection PMID:17112317

Identifier: XPO:0107347
Synonyms: abnormal morphology of anterior-posterior axis
